Relations of Homo sapiens FOXP1 in curated interaction databases, through Pathway Commons

FOXP1 interacts with ACOT12 (BioGRID) [PMID 32296183]; AIRIM (BioGRID) [PMID 32296183]; AR (IntAct/BioGRID) [PMID 33640491]; AURKA (BioGRID) [PMID 28218735]; BCAS2 (BioGRID) [PMID 32296183]; BLM (IntAct/BioGRID) [PMID 25609649]; BRD1 (BioGRID) [PMID 31753913]; CCDC183 (IntAct/BioGRID) [PMID 26186194, 28514442, 33961781]; CCNC (BioGRID) [PMID 32296183]; CDK3 (BioGRID) [PMID 32296183]; CDKN1B (BioGRID) [PMID 28158851]; CHD1L (IntAct/BioGRID) [PMID 25609649]; CIB3 (BioGRID) [PMID 32296183]; CKS1B (BioGRID) [PMID 32296183]; CLTB (BioGRID) [PMID 35831314]; CSNK2A1 (BioGRID) [PMID 32296183]; CTBP1 (IntAct/BioGRID/HPRD) [PMID 14701752, 31041561]; CTBP2 (IntAct/BioGRID) [PMID 25609649, 30585266]; CTNNB1 (BioGRID) [PMID 35271311]; CUL4A (BioGRID) [PMID 30945288]; CUL4B (BioGRID) [PMID 30945288]; CUX1 (IntAct/BioGRID) [PMID 25609649]; CXorf38 (BioGRID) [PMID 32296183]; DAXX (BioGRID) [PMID 11799127]; DISC1 (IntAct) [PMID 29961565].
FOXP1 interacts with DOT1L (BioGRID) [PMID 35850772]; DTX2 (BioGRID) [PMID 32296183]; ELAVL1 (BioGRID) [PMID 19322201]; ELK3 (IntAct/BioGRID) [PMID 35140242]; EP300 (BioGRID) [PMID 21357426, 31941781]; ERG (IntAct/BioGRID) [PMID 35140242]; ESR2 (BioGRID) [PMID 29509190]; FAM32A (BioGRID) [PMID 35831314]; FBLN1 (BioGRID) [PMID 32296183]; FEV (IntAct/BioGRID) [PMID 35140242]; FHL2 (BioGRID) [PMID 33961781]; FOXF1 (BioGRID) [PMID 33961781]; FOXI1 (IntAct/BioGRID) [PMID 35140242]; FOXL1 (IntAct/BioGRID) [PMID 35140242]; FOXP2 (IntAct/DIP/BioGRID/HPRD) [PMID 14701752, 19907493, 24893771, 25027557, 25609649, 25853299 and 4 more]; FOXP3 (IntAct/BioGRID) [PMID 25609649, 28514442, 33961781]; FOXP4 (IntAct/DIP/BioGRID) [PMID 14701752, 19907493, 25027557, 25609649, 28507505]; GATA2 (IntAct/BioGRID) [PMID 35140242]; GATAD2B (BioGRID) [PMID 20185820]; GCM1 (IntAct/BioGRID) [PMID 35140242]; GNG13 (BioGRID) [PMID 32296183]; GRHL2 (BioGRID) [PMID 32296183]; H3C1 (BioGRID) [PMID 31941781]; H3C10 (BioGRID) [PMID 31941781]; H3C11 (BioGRID) [PMID 31941781].
FOXP1 interacts with H3C12 (BioGRID) [PMID 31941781]; H3C2 (BioGRID) [PMID 31941781]; H3C3 (BioGRID) [PMID 31941781]; H3C4 (BioGRID) [PMID 31941781]; H3C6 (BioGRID) [PMID 31941781]; H3C7 (BioGRID) [PMID 31941781]; H3C8 (BioGRID) [PMID 31941781]; HGS (BioGRID) [PMID 32296183]; HMBOX1 (BioGRID) [PMID 32296183]; HMGB3 (BioGRID) [PMID 32296183]; HNF1B (IntAct/BioGRID) [PMID 35140242]; HNF4A (IntAct/BioGRID) [PMID 35140242]; HNRNPL (BioGRID) [PMID 28611215]; HOXC13 (IntAct) [PMID 25609649]; HOXC8 (BioGRID) [PMID 32296183]; HOXD13 (BioGRID) [PMID 25609649]; ID3 (BioGRID) [PMID 12054881]; IGH (BioGRID) [PMID 33961781]; IKZF1 (BioGRID) [PMID 27588474]; IL3RA (IntAct/BioGRID) [PMID 21988832]; KAT2B (BioGRID) [PMID 28158851]; KLF16 (IntAct/BioGRID) [PMID 35140242]; KLF3 (IntAct/BioGRID) [PMID 35140242]; KLF5 (IntAct/BioGRID) [PMID 35140242]; KLF8 (IntAct/BioGRID) [PMID 35140242].
FOXP1 interacts with KLHL14 (BioGRID) [PMID 33961781]; KLHL38 (BioGRID) [PMID 32296183]; KRTAP10-8 (BioGRID) [PMID 32296183]; KRTAP9-3 (BioGRID) [PMID 32296183]; LARP4 (BioGRID) [PMID 32296183]; LDLRAP1 (BioGRID) [PMID 32296183]; LHX2 (IntAct/BioGRID) [PMID 35140242]; LHX3 (IntAct/BioGRID) [PMID 35140242]; LIG3 (IntAct/BioGRID) [PMID 25609649]; LONRF1 (BioGRID) [PMID 32296183]; LRRK1 (IntAct/BioGRID) [PMID 24947832, 29513927]; MAPK1 (BioGRID) [PMID 22593617]; MAPK9 (BioGRID) [PMID 32296183]; MEN1 (BioGRID) [PMID 35850772]; MNAT1 (IntAct/BioGRID) [PMID 27107012]; MRE11 (IntAct/BioGRID) [PMID 25609649]; MTA1 (BioGRID) [PMID 20185820]; MTOR (BioGRID) [PMID 35271311]; MYB (BioGRID) [PMID 11781241]; MYC (IntAct/BioGRID) [PMID 21150319]; MYH10 (IntAct/BioGRID) [PMID 25609649]; MYL12B (IntAct/BioGRID) [PMID 25609649]; MYL9 (IntAct/BioGRID) [PMID 25609649]; NCOR2 (BioGRID) [PMID 18347093]; NEIL2 (BioGRID) [PMID 32296183].
FOXP1 interacts with NFATC2 (IntAct) [PMID 16873067]; NFIA (IntAct/BioGRID) [PMID 35140242]; NFIB (IntAct/BioGRID) [PMID 35140242]; NFIC (IntAct/BioGRID) [PMID 35140242]; NFIX (IntAct/BioGRID) [PMID 35140242]; NFYC (BioGRID) [PMID 32296183]; NGLY1 (BioGRID) [PMID 32296183]; NUP62CL (BioGRID) [PMID 33961781]; OSGIN1 (BioGRID) [PMID 32296183]; PAX2 (IntAct/BioGRID) [PMID 35140242]; PAX6 (IntAct/BioGRID) [PMID 35140242]; PAX7 (IntAct/BioGRID) [PMID 35140242]; PAX8 (IntAct/BioGRID) [PMID 33961781, 35140242]; PAX9 (IntAct/BioGRID) [PMID 35140242]; PHIP (BioGRID) [PMID 31753913]; PNMA5 (BioGRID) [PMID 32296183]; PRDM1 (IntAct/BioGRID) [PMID 35140242]; PRKN (BioGRID) [PMID 35987950]; PTGES3 (BioGRID) [PMID 33961781]; QSER1 (IntAct/BioGRID) [PMID 25609649]; RAD52 (BioGRID) [PMID 32296183]; RB1 (BioGRID) [PMID 10197586]; RCC1 (IntAct/BioGRID) [PMID 25609649]; RNF144B (BioGRID) [PMID 32296183]; RPA2 (IntAct/BioGRID) [PMID 25609649].
FOXP1 interacts with RPA3 (IntAct/BioGRID) [PMID 25609649]; RUNX1 (BioGRID) [PMID 10455134]; RYBP (IntAct) [PMID 34316702]; SAE1 (BioGRID) [PMID 32296183]; SALL1 (BioGRID) [PMID 33961781]; SASH1 (BioGRID) [PMID 35831314]; SATB1 (IntAct/BioGRID) [PMID 25609649]; SATB2 (IntAct/BioGRID) [PMID 25609649]; SEC14L4 (BioGRID) [PMID 32296183]; SELENOH (BioGRID) [PMID 35831314]; SNRNP70 (IntAct/BioGRID) [PMID 28514442]; SOX15 (IntAct/BioGRID) [PMID 35140242]; SOX2 (IntAct/BioGRID) [PMID 35140242]; SOX5 (IntAct/BioGRID) [PMID 35140242]; SOX6 (IntAct/BioGRID) [PMID 35140242]; SOX7 (IntAct) [PMID 35016035]; SP100 (BioGRID) [PMID 31753913]; SP7 (IntAct/BioGRID) [PMID 35140242]; STAC (BioGRID) [PMID 32296183]; TAF1 (BioGRID) [PMID 31753913]; TBP (IntAct/BioGRID) [PMID 10197586, 25609649]; TBR1 (IntAct) [PMID 25232744]; TBXT (IntAct/BioGRID) [PMID 35140242]; TEAD1 (IntAct/BioGRID) [PMID 35140242]; TFCP2 (IntAct/BioGRID) [PMID 25609649].
FOXP1 interacts with TLE4 (BioGRID) [PMID 10811620, 12153506]; TLK2 (BioGRID) [PMID 32296183]; TLX1 (IntAct/BioGRID) [PMID 35140242]; TLX3 (IntAct/BioGRID) [PMID 35140242]; TOP2A (IntAct/BioGRID) [PMID 25609649]; TP53 (IntAct/BioGRID) [PMID 25609649]; TTF2 (IntAct/BioGRID) [PMID 25609649]; TWNK (IntAct/BioGRID) [PMID 25609649]; UBE2I (BioGRID) [PMID 32296183]; UBE3A (BioGRID) [PMID 29426014]; UBP1 (IntAct/BioGRID) [PMID 25609649]; UBXN2B (BioGRID) [PMID 32296183]; UBXN7 (BioGRID) [PMID 32296183]; UNK (BioGRID) [PMID 25737280]; USP16 (HPRD) [PMID 14701752]; VIRMA (BioGRID) [PMID 29507755]; VRK3 (IntAct/BioGRID) [PMID 25609649]; VSX1 (IntAct/BioGRID) [PMID 35140242]; XRCC1 (IntAct/BioGRID) [PMID 25609649]; YTHDC1 (BioGRID) [PMID 34048709]; ZBTB10 (IntAct/BioGRID) [PMID 25609649]; ZMYM2 (BioGRID) [PMID 32891193]; ZMYM5 (BioGRID) [PMID 32296183]; ZRANB1 (BioGRID) [PMID 35944360].